# DRM complex

Organism: Homo sapiens
Source: Gene Ontology annotations
Aspect: cellular component
Evidence codes: IEA electronic annotation; NAS non-traceable author statement

A transcriptional repressor complex that contains the lin-9, lin-35, lin-37, lin-52, lin-53, lin-5is involved in 4-, dpl-1 and efl-1 proteins, and is involved in cell fate specification.

Genes annotated directly (11):
- E2F4 (E2F transcription factor 4): part of, NAS PMID:23842645
- E2F5 (E2F transcription factor 5): part of, NAS PMID:23842645
- LIN37 (lin-37 DREAM MuvB core complex component): part of, NAS PMID:23842645
- LIN52 (lin-52 DREAM MuvB core complex component): part of, NAS PMID:23842645; IEA
- LIN54 (lin-54 DREAM MuvB core complex component): part of, NAS PMID:23842645
- LIN9 (lin-9 DREAM MuvB core complex component): part of, NAS PMID:23842645
- RBBP4 (RB binding protein 4, chromatin remodeling factor): part of, NAS PMID:23842645
- RBL1 (RB transcriptional corepressor like 1): part of, NAS PMID:23842645
- RBL2 (RB transcriptional corepressor like 2): part of, NAS PMID:23842645
- TFDP1 (transcription factor Dp-1): part of, NAS PMID:23842645
- TFDP2 (transcription factor Dp-2): part of, NAS PMID:23842645

Identifier: GO:0070176
Synonyms: DP/Rb/MuvB
Parent terms: is a RNA polymerase II transcription repressor complex
